# RP11-637A17.2

Organism: Homo sapiens
Source: miEAA, NPInter mature

microRNAs (1):
- hsa-miR-106a-3p
